Organism: Homo sapiens
Source: ENCORI (starBase), predicted sites supported by Argonaute CLIP-seq

Targets (2491):
DUSP5, DPP3, CLTC, NUDT15, RBM26, ARFGEF2, BEND7, BCLAF1, SEPTIN11, RTN4R, SHISAL1, SYT4, SNX5, TOB1, CXCL3, USP16, CACNB4, ZNF25, IL6ST, SPOPL, ZCCHC3, ZNF207, KATNAL1, ETS2, MBNL2,
SCML2, ZNF333, SPART, CCDC88A, POLR3G, ACIN1, CNR1, DCBLD1, ATXN3, VPS13B, VCPIP1, PCMTD1, FAM91A1, TAF4, KDM6A, CRIM1, HNRNPK, WWC2, AC008695.1, AXIN2, HAND1, ZFP36L1, MED28, SLIT2, TATDN3,
JCAD, BRK1, RGS4, GCLC, RAB11A, PPIL4, SS18, VEGFA, NABP1, CDCA4, PTPN11, KIF5C, NFIA, GRB2, BMP2, PM20D2, NCOA6, MFAP2, CAPZA2, CUL2, WDR36, NDUFS1, FICD, CRKL, IFT80,
VCPKMT, SH3PXD2A, LSM12, FAR1, C2CD5, TWSG1, FAM107B, MYH9, AC027644.4, ING3, ABTB2, PRUNE2, MXRA7, RNF217, CBFB, CPEB4, CPEB3, RFFL, PGRMC2, KIF5B, TMED10, DRAM1, CHMP1B, CEBPD, EIF5,
SMARCA1, GPR137C, PHTF2, TLE3, SSBP4, CSNK1E, POC1B-GALNT4, RHOJ, PDK4, DCTN4, MGA, CHMP2B, WDR26, N4BP2L2, MYBL1, PRRC2C, TRAK2, RASA2, PDLIM5, NUAK1, EPHA5, UBR2, SMAD5, ZNF273, ZNF253,
EPG5, ZBTB43, RSF1, HELLS, STK38L, ANP32E, NEBL, ELAVL1, ZNF462, ITGAV, TBCEL, UNC13C, TP53, SPTSSA, YAF2, THRAP3, TMEM248, LAMP2, LUC7L, ABCA5, DDA1, TSEN15, GNG12, MCPH1, ACADSB,
ZBTB21, SMAD3, FERMT2, NUP50, TET1, RNF2, UFM1, CREBZF, FGD6, MACC1, SIKE1, SMIM15, RBM25, SOX2, FST, TLL1, CLIC4, PPP2R1A, RIN2, MRGBP, ZNF678, HTR2A, DEK, PPM1D, ZMAT3,
NUDT4, CCN1, FOXF1, PDE5A, NBR1, FRMD4A, HEG1, DERL1, TSPAN13, NEDD1, NDUFA5, PCBP2, PDGFD, RALGPS2, KLF7, CDC23, PI4K2B, NUP58, TNRC6B, LMO2, SON, PRPF18, TRIQK, IKZF5, RREB1,
SOX9, TPM3, CTNND1, SPIN4, KDELR1, NPR3, DNMT1, PRKD3, TRERF1, POLR2M, ZNF146, QNG1, LBR, SEMA4C, RPL37A, RBIS, CCDC186, MDM4, RBPMS, LNX2, SLCO1A2, OTUD3, BTG3, ETAA1, PGM2L1,
BRI3BP, SLC9A6, ARMCX3, MCMBP, FZD4, OTUD1, ID3, STC1, PPP2R5E, CCNT1, ABRACL, MAP3K2, GSR, BMAL1, MAPKAPK5, HNRNPH3, PHYHIPL, FN1, MAGT1, ATG4C, KCNJ8, ICMT, MTMR12, ANLN, CCN3,
CYTH3, LTN1, DCP2, SLC25A3, RAB5A, SOCS6, AFF4, ETV1, ZBED5, MECOM, LARP4, ANKRD54, MRAS, DOCK9, RCHY1, CLIP1, ALDH6A1, NOVA1, CD164, PPP2R5A, SOX7, INHBA, ZNF619, C8orf76, METTL9,
EPHA3, ARSJ, PCID2, CDK19, BNC2, TGIF1, HNRNPU, VCF1, MITF, OLFM3, ID4, TGM2, FAM169A, HDAC1, PANK2, ASH1L, RNF115, SKAP2, MARCHF5, LEMD3, PARG, UBE2L3, ARHGAP20, ZNF800, CTTN,
E2F7, ZC3H6, MKX, NRXN3, SH3BP2, RORB, RBM4, SLC7A2, RAD51AP1, CD59, PAFAH1B2, STOX2, PCYOX1, HDIP1, MAD2L1, RNF169, FAM217B, TENT4B, FSTL5, SLC12A2, COL12A1, TMED5, C1orf198, ESRP1, NFKB1,
SNTB2, MYH10, GABPB2, SERTAD2, SEC63, MYO1B, ATL2, HECA, RASA1, C21orf91, WNK3, SEC62, XPO7, CXXC5, ARHGAP5, SPOP, G3BP1, BCOR, ARRDC4, PPM1A, GALNT3, RNF182, LDB2, ACBD3, HS3ST3B1,
EIF4EBP2, SRSF6, CAMK2A, OXCT1, ZKSCAN1, CD83, MED14, TCERG1, AMMECR1, RPS6KA5, IDE, DARS1, CEP55, SPP1, NSD2, TARDBP, SLC35E3, CNN3, SUV39H2, PFN1, MTERF4, MXI1, AP3M1, ZBTB39, RBMX,
BROX, ADAMTSL1, NEDD4L, TCF12, GPBP1L1, TNKS, TAF1, NSUN2, CUX1, GAS1, GLIS3, RFK, ZFHX4, SIRT1, IFIH1, C9orf72, EPB41L2, LOX, DIP2B, MIER3, OLR1, CENPK, DOCK5, EXOC5, GCNT1,
CCNG2, ANTXR2, PTPN13, MACIR, UTP14C, PPFIBP1, UBR1, TLX3, SPAST, AC098850.3, CASK, PDE4B, CCDC82, KHDRBS1, KIT, TFPI, ADK, RBPJ, SGMS2, ZFR, PARP8, YY1AP1, IKZF2, COL4A1, ITM2B,
CDH6, AKAP12, OCRL, VPS26A, NCOA7, CRK, FAM199X, KLF6, VGLL3, GNAL, FCHO2, IQGAP2, MICU2, SPCS3, PURA, RBM47, CFL2, RNF13, FGFR3, SNAPC1, PPP4R2, ATP8A1, TAPT1, ISOC1, ACTN2,
SPRED2, AGO4, NRAS, RAB30, PIKFYVE, ARL8B, LIN28B, BICD2, MAP3K21, SLC30A4, BTBD1, ZCCHC14, PPP2R2A, ARL5A, IMMT, FBXW7, EPDR1, ATP8B1, GREM1, SLC19A2, MTAP, MFN1, TMEM167A, MCFD2, USP25,
PAXIP1, ZMYM3, SYDE2, KIF26A, MIS18BP1, MYO6, DNM3, PAFAH1B1, RNF6, TGFBR2, ARL6IP6, CAMSAP2, HNRNPD, HIPK1, ZBTB1, VEZF1, PPP1CB, SHISA5, SNAI2, WNT5B, BLCAP, KAT6B, WDR35, ANKRD17, MMP16,
SATB2, CAAP1, PHF6, ADAMTS2, ZBTB10, MKRN2, ANKRD12, STK17B, PSME4, SELENOT, AC068547.1, ABHD17B, ASAP2, CLASP2, AC000120.3, NAA25, NOLC1, QTRT2, KITLG, PRKAA2, HHEX, STAG1, EBAG9, COL11A1, LPCAT1,
PUM1, MBNL1, FAF2, PDS5A, HSDL2, TMEM161B, PHACTR2, HNRNPUL1, CENPE, UAP1, KDM5C, UTRN, PELI1, SLC23A2, SVIP, CHN1, PRKAA1, VPS26C, TULP4, HERPUD2, ZNF711, PPTC7, CHUK, VPS35, PRKAR2A,
ELP2, RBM27, RECK, TMEM64, HIPK2, FEM1C, MARCKSL1, TOMM70, TTC28, VPS29, SELENOF, ROCK2, PEX5L, RBAK, ACTN1, HCFC2, HPS3, C18orf54, ITGB1, UBL3, DIS3, AFDN, PSD3, AGPAT5, SLC2A14,
RNF111, TMOD3, MYCT1, CXCL5, RAPH1, UBTD2, CEP57L1, SMURF2, NAMPT, NUP62CL, POT1, WDR89, ZFAND6, CNOT6, KLHL42, IGF1R, MED13, TNPO1, PRKCI, PDE7A, PPP6C, TEAD1, NIPSNAP2, KDM1B, FYCO1,
PPP2R5C, CLDN11, S100PBP, SLC38A2, PRUNE1, SKP2, ZMIZ1, HPSE, TGFBR1, TMEM100, UBE2N, MAP1B, APAF1, PPP2CB, ADAMTS1, LMNA, CNOT7, AL353671.1, ARID3B, HES1, FOXO3, ASF1A, SMC6, ADAM17, HNRNPA2B1,
SEC24A, TMEM33, CPSF6, USP44, MARVELD2, RNF19A, LSM11, NT5E, LIN7C, CNOT6L, ROR1, PDIK1L, TLCD4, MFAP3L, PROX1, EFEMP1, IP6K2, DUS4L-BCAP29, EPHB2, ERI1, LAMP3, RECQL, IVNS1ABP, BRWD1, MREG,
MRPL35, ZFAND5, FAM76B, TMEM165, ESM1, PALLD, DZIP1, MPZL3, USP53, ZEB2, PGAP1, EFNB2, RPE, BACH2, CCND1, PDE3A, HDAC9, RCBTB1, GTF3C4, KMT2E, ATP1A1, SNAPIN, MPHOSPH10, PJA2, VPS13C,
SORL1, SENP5, XPOT, TBC1D12, REV3L, SAR1A, STT3B, KCNK1, VPS37A, DPY19L3, CXCL8, ZNF652, CENPC, DICER1, NFATC3, JAG1, HOXA1, PDE7B, ADAM22, GABRA4, ST3GAL1, TMEM123, ZNF567, DCPH1, CELSR2,
ARFGEF3, SLC44A1, KLF9, SOX11, NECAB1, CAPRIN1, GALNT4, RNF11, SLC7A11, LYSMD3, AEBP2, HIVEP2, HECTD2, IRF2, RELL1, ZNF654, SGMS1, LRRC8C, SGPP1, ACTR6, COL5A1, MAMDC2, RABGAP1L, KLF11, NUDT19,
SERPINB9, CAVIN2, KDR, ERO1A, TMCC1, CHFR, RAB22A, CEP170B, XPO1, TRPC1, SSBP2, ASF1B, C9orf40, AGFG1, DYRK1A, PURB, SLC35A3, ABHD2, EDEM3, PLEKHA1, SNAPC3, ATP6V1A, TMEM268, GRB7, GALNT1,
ZC3H12C, NPTN, DUSP1, CAMK2N1, WDR43, FCHSD2, PTGS2, PAPPA, GOLIM4, NUP160, HSPE1, ZNF326, STXBP3, TFAM, SLC20A2, E2F4, C17orf58, MBNL3, NDUFAF7, IFT70A, PRDM16, GXYLT1, NDFIP1, UBR5, HNRNPLL,
ATP2B2, LMNB1, ZNF106, AL135905.2, ARID4B, LARP7, MFSD8, NRN1, ATXN7L1, TFPI2, DCAF8, MCM4, DCUN1D4, CPT1A, SMC2, SLC10A7, TMEM170A, ZSWIM6, WDR11, SUMO1, MYO10, NFKBIA, RIC1, WASF3, NTRK3,
RFTN2, PLXND1, SOCS4, PANK3, CS, PRP4K, CDC7, HIKESHI, PAICS, ZDHHC8, RASSF8, ZNF644, SMARCA2, ZBTB44, GALNT2, CXCL2, MMRN1, RALA, SERTAD4, ENTPD5, POGLUT3, RASAL2, ARK2N, HLTF, DOT1L,
LANCL1, TOP2A, SEPHS1, ITPR1, ATP1B1, NSMCE3, POGZ, RRAGC, RAB14, AMMECR1L, ZDHHC2, PTBP3, ARHGAP12, USP37, DLX2, EFNB1, TMEM185B, OSBPL8, PPP3CA, STRN, FMOD, MED6, METAP1, CDC50A, CHP1,
CPNE3, RNF7, MED23, ZDHHC20, DCBLD2, CHSY3, CCNC, SOAT1, TSLIG3B, ATXN1, VMA21, LPCAT2, LARP4B, SLC5A3, CENPH, MOB1A, TMPO, RAB1A, ZNF566, AC004593.2, MTFR1, GOLM2, PREX2, PTPN4, BIK,
TBC1D20, TMED8, ELF2, ST6GALNAC3, KIAA1143, CCNT2, NECTIN1, BEND4, FBXO33, RNF168, ACOX1, PDZD8, ELK3, BCAT1, MOXD1, LDLR, TAOK1, VAMP4, MAP2, ZNF445, BAHCC1, DMXL1, SOCS3, PARD6G, SEMA3C,
ITPRID2, CCNA2, IKZF4, COA4, SHC1, PPM1L, ADGRL2, TMEM263, MKLN1, ZFP36L2, CSNK1A1, ZFHX3, PPIG, FAP, FZD3, FBXO45, AHR, RC3H2, SLK, NEK4, PMAIP1, N4BP2, DDX3Y, RBM7, JADE1,
PDE4D, PALM2AKAP2, ZNF772, LPP, GASK1B, ARHGAP29, RHOT1, MTFR1L, FAT1, LIX1L, PHF12, TMEM245, DDX3X, HEATR5A, WIPF1, FOXJ3, IQGAP1, REL, SFXN1, UBXN7, SMIM12, PLCB1, CHRM3, DFFB, NUSAP1,
ATP9A, PER2, ITCH, PSEN1, BEND3, ERBB4, ACTR3, SLC25A24, MAPK1, SPIN1, MDFIC, SPAG9, EDEM1, RNF144B, PABPC4L, ATF3, THOC2, ITGB5, ARHGAP18, CHURC1, SSH2, CDC42EP3, C5orf15, INTS2, ANKH,
FAM120C, FMR1, WIPF2, TYMS, CSF1, GATA2, STT3A, YOD1, EEIG2, GLCCI1, ANGPT2, AK3, ABCC5, BIRC6, ETS1, UBLCP1, CAMK4, TCAIM, RPAIN, MOSPD2, MLLT10, EREG, PIM3, SLIT3, QSOX2,
NUP153, MCL1, TMEM168, TCIM, MRGPRF, PAQR5, MPRIP, EIF1AX, NR3C1, CLDN1, NAA30, TOGARAM1, RUNX1T1, ZNF624, QSER1, XPO4, CPD, NUDT21, AC012213.5, SLC4A10, NOM1, PHF20L1, ZMYND8, YTHDC2, ARL10,
FRS2, ZNF430, POU3F2, NDFIP2, GPCPD1, KRABD5, RUNX1, PDS5B, PPIP5K2, POLK, PTDSS1, REEP3, RRAS2, DDI2, TRIM13, MPHOSPH9, ZNRF2, TBC1D9, CSGALNACT2, SAMD8, THRB, ZNF503, ARID4A, EEF2K, MEX3C,
ZBED3, NAA15, EEA1, SEPTIN2, MTCH2, GTF2E1, C5orf24, LATS1, COMMD2, PTAR1, PLK4, CAPZB, ZBTB34, ACER3, RBM33, RAB2B, B3GNT5, TDG, HAUS6, AGO1, NPTX1, KLHDC3, RBM14, ZFP36, DESI1,
ACTA1, AL445524.2, GLS, MXD1, PPRC1, FBXO21, ZDHHC5, SETX, VEZT, SLC39A6, UBE4A, RAB33B, GLCE, HSDL1, MAT2B, AP1AR, TNRC6A, INPP4A, UBP1, SCARB2, ZMPSTE24, ZNF217, G0S2, SH3GL3, GOPC,
RASSF5, RAB3GAP2, PRKAR1A, BCL2L2, CEP290, CCNB1, UBE2D1, RHOU, THBS1, SMAP1, DCUN1D1, SEC24B, TNIP2, ACAP2, UBE2B, ILF3, TAB2, LUM, HNRNPC, FRMD4B, VKORC1L1, KCTD10, ZNF827, HOXC8, ZZZ3,
LATS2, PPP1R12A, MCF2L2, SLC35F5, NLK, SLC25A32, ANO6, CYB5B, PCSK6, USP38, AP1M2, GABPB1, BPTF, MINDY2, TAF9B, CALD1, GRK2, SEL1L, ARL13B, STAU1, CEBPA, SETD7, PTTG1IP, NBEAL1, ABI1,
TNFRSF10B, EPB41L5, HYCC1, PACSIN2, MYCBP2, ANKRD13C, UBE2W, LCORL, SH3KBP1, PTCH1, MAP7, ALDH3A2, ATP11C, WWP1, FAM8A1, OSTM1, GPR180, HOXA9, APBB2, MRPS10, PPP1R14C, FRMD6, ZNF664, TMEM170B, TIAL1,
ZNF180, RESF1, GABPA, ZNF84, FECH, FEZF1, ZNF598, PKIA, PCGF3, EIF4G2, RSBN1, JKAMP, ATP6V0A2, CPOX, TES, TXLNG, MME, CGGBP1, ABI2, HYCC2, SEC23A, C6orf120, PTPN9, GADD45A, SMAD4,
EGFR, GNA11, ARMC1, CDS2, ZNF395, ABCD3, EIF4E, IPO8, ESCO1, TRAPPC6B, SNX14, GSE1, LRATD2, PEAK1, UBQLN1, KLHL18, ONECUT2, VANGL2, ZNF236, RNF122, CCDC117, EGLN1, GSK3B, DHFR, CCDC6,
KMT2D, PKN2, DYRK2, PLOD2, PIBF1, SP3, DEPDC1B, KMT2C, SLC12A5, SLC25A46, PPP1CC, IGFBP1, RCOR3, ZNF829, SPIRE1, LONP2, CHD9, BMPR1A, IKBIP, AK4, CCP110, SSR1, ALCAM, STIM2, CHIC1,
NAP1L1, SUMO2, ZNF680, PPP3CB, RHOB, HINT3, DAG1, APLN, POLR1B, MMS22L, CAV2, TEFM, COPB1, ARL4C, SMAD2, ERCC8, PAPOLA, HMGA2, TRIM22, CMAS, PSMD11, SLAIN2, PUS7, HERC1, ACBD5,
CCDC14, NUS1, CDK9, RNF141, ATF2, UBA6, NUP188, TMEM184C, AC019117.1, SEH1L, PSAT1, MORF4L1, INSIG1, CMTM6, MTF2, YTHDC1, AASDHPPT, CCNY, KPNA6, ATP1B3, FEM1B, FANCM, CANT1, SUZ12, STX2,
PIM1, IER3IP1, ERMP1, ATP11A, MYLIP, KCMF1, CDC27, SNCA, CREB5, ZDHHC21, BAZ2B, FAM168B, TCF3, ZRANB1, RYBP, HOXA3, FOXC1, KIAA1549L, MORC3, TYW3, RAB21, SP1, ZBTB40, GFOD1, FOXN3,
TRIM33, MINPP1, TBC1D15, PTK2, TOP2B, CDC123, FAM81A, PACRGL, NT5C2, NEDD4, SLITRK4, ALG11, EPS15, VANGL1, TOR1B, CDH11, ZNF780B, RBM18, BCL10, MBD2, GOLPH3, PPP4R3A, SMARCA5, PLD1, MRPL42,
CDK17, C1D, CPEB2, NMD3, MYC, PPP3R1, MATR3, FKBP1A, G2E3, ERI2, CDC42BPA, ICE1, PIGN, BTBD10, ANKRD40, HOXC11, RAN, HMGN3, RAB23, HDGFL3, TMCO1, HMGB3, L3MBTL3, SCD, VPS4B,
ATL3, SPOCK1, PTEN, PI15, NET1, ITGA1, LDLRAD4, SUCO, SHPRH, TAF3, RAB8B, KRAS, CXADR, SPTY2D1, RRM2, FRY, CPED1, SAMD10, PRKAR2B, POU2F1, SEMA5A, ZNF746, SCML1, LAMC1, RB1,
NCEH1, ZNF609, PGM3, MSI2, HMGN4, TLCD5, KRR1, GRPEL2, TACC1, MATCAP2, MMD, ULK2, TOR1AIP2, HSBP1, IFIT5, ADSS2, RAB2A, CYBRD1, TANC2, CARM1, PAX5, GSPT1, SLC6A8, MAN1A2, STK24,
CDC42SE2, ANKIB1, C11orf58, ATG2B, CCNG1, ACVR2A, GCA, DLL4, TMF1, PTPRD, MSH2, IL1R1, EOGT, ZNF227, PLEK, DST, NOL11, CDH2, SLC39A10, PTPN2, ZNF608, KIF3A, RPRD1A, TMEM87B, SNRNP48,
LRRC1, MEF2C, ANP32A, JAK1, ARL6IP5, HNRNPAB, TUB, USP48, FBXO30, ATRX, SESTD1, ARHGEF7, FBXO22, AK2, MFSD1, PCDH17, CELF2, CACNA2D1, APPBP2, ZNF121, KLF3, REEP5, RAD23B, INPP5A, MAP9,
MZT1, LY75, MAPRE1, CRYBG3, ZNHIT6, GCSAM, RHBDD1, KPNA4, CALU, TMEM178B, GPD2, TMEM167B, FBXO28, TJP1, ARMCX5, ODC1, INO80D, SLC1A2, COBLL1, EVI5, PRRC1, SHTN1, DIP2A, ALG9, CEMIP2,
TGFBR3, CLCN3, H2AZ2, SHOC2, RSPRY1, RRAGD, SLC2A3, UBE3C, SERINC3, CHST15, CPNE8, ARID5B, SMIM13, DCAF7, PUM2, CSRNP3, NRIP1, TNRC6C, LIG4, POM121C, SH3BGRL, ZNF599, ATP6V1C1, ADCY6, PIGM,
ZDHHC18, MICU3, H3-3B, SKIL, P4HA1, MAPK6, EDRF1, OVOL1, ARRDC3, SPTLC2, IRX2, RFX3, CDCA7, MTPN, YTHDF1, PUS7L, PGPEP1, CDCA7L, USF2, ATF1, USP6NL, SGCB, NEMP1, MORF4L2, EFNA1,
IREB2, CYCS, CYFIP1, PPP1R2, QKI, UFL1, SLC4A7, XRN1, CCNL1, MTX3, SACM1L, MEF2A, HS2ST1, TOX3, FBXL3, RBMS1, SEMA3D, GPR160, SFRP1, PPP1R16B, TMED7, PNISR, CPSF7, RABEP1, ZNF292,
SENP1, MIB1, SPRY1, TRPS1, IARS2, AL355312.5, PLSCR4, HNRNPDL, EXTL2, GIPC2, LRP11, LARP1, PHC3, PPP1R14B, TMED2, STARD4, TASOR2, MRTFB, SLC25A40, LONRF2, ARHGEF12, FJX1, THUMPD1, AKAP11, HMGN2,
ELMOD2, CNTN1, CEBPG, SUSD6, NCR3LG1, DMTF1, PCNP, BRD1, SART3, MED13L, SLC8A1, RIMKLB, EIF4E3, SORBS2, PRKCA, DPY19L1, ELAPOR2, RASL11B, RNF152, MAP4K3, AC012254.2, STK39, PPP6R3, RAP1A, ZFX,
GABRB3, CALCOCO2, ISCA1, PTPRC, VCAN, NETO2, SH3RF1, RNF125, SIX4, SLC17A6, WDFY3, CEP43, MEAF6, SACS, GOLPH3L, TMTC3, KHDC4, YIPF4, HP1BP3, GALNT7, CTSS, DEGS1, TWF1, PPP1R15B, TCEA1,
CCND2, CAPN15, SLC2A13, HELZ, CFAP97, KLF2, ARMCX2, PRKAG2, PITPNB, TENT5A, ZHX1, SLC26A2, CHL1, ELK4, TUBGCP3, TANC1, LMAN1, IRF8, TMEM236, LASP1, NBN, PIGK, FAM13B, MEGF9, SLC30A1,
DORIP1, HSP90AB1, NUCKS1, DTWD1, HACE1, METTL15, CLINT1, DENND5B, AFF1, LSM8, TMEM237, EP400, SPRTN, FNDC3A, DNAJB4, TSC22D2, CELF1, ADAMTS5, NEXN, B3GALNT1, ABCA10, ACKR3, SERP1, BCR, FSTL1,
CYP26B1, NUAK2, NRXN1, TMEM109, PPP2R1B, UBR3, SOX6, MARCKS, CEP20, EHBP1, WNT5A, RP2, AFAP1, KLHL2, BACH1, MTDH, ZFC3H1, ESYT2, PIK3AP1, WRN, PAK4, ELMOD1, SRP14, DSC2, PPARG,
KTN1, OBI1, GLUD1, CHAMP1, SDE2, ITGA8, MAML2, ZDHHC23, GPM6A, UCHL5, CREB3L2, MOB1B, ZNF107, PAN3, SULT4A1, IPO11, NCOA2, KCTD20, LRRC3, TMX4, VAPA, KAT6A, ABL2, MIGA1, ID2,
STYX, SASS6, FIGN, EMB, TASOR, GUCY1A2, RYK, SURF4, TTC21B, WWTR1, USP9X, ZBTB5, ARHGAP21, PRPF38B, ACVR1B, PHLDA1, UBE2D3, LIN9, SZRD1, SAR1B, RNF145, GMFB, USP7, MRPL50, PRRG4,
RGS5, NXPE3, GPATCH2L, TRIAP1, DNAJC27, FOXO1, CAND1, RAB4A, STK4, OTUD7B, BTF3, TIPIN, PAQR3, TBK1, TCF4, SLF2, FBXO8, ZNF618, SRSF10, WDR47, CDK13, ASXL3, FMC1-LUC7L2, C1QL3, SMARCAD1,
NAV1, ZNF148, KPNA5, TM9SF3, IFNAR1, ITGA2, LRRFIP2, LMO3, CTDSPL2, CHM, UGCG, CLDND1, CNPY2, PIK3C2B, ZDHHC14, NHLRC3, HIPK3, SMNDC1, ASXL1, PDIA5, RPL26L1, SREK1, TTLL7, PIK3C2A, PTBP1,
CETN3, SLC35G1, LRRC8B, COPS2, MIDEAS, CDC37L1, ATP2A2, RBM12B, TSHZ1, MFHAS1, ABI3BP, PPP1R26, FNDC3B, LZIC, ELOVL6, TP53RK, GNB2, SPRY2, BMPR2, TFAP2A, CEP97, CD47, VPS13A, RABGEF1, PROS1,
TET3, PTPRA, DCLRE1B, CDON, GATA6, TRIP11, ZXDB, PAK2, PHACTR4, JAK2, KLHL13, VEGFC, FGFR2, ALDH18A1, LNPEP, PGK1, ZNF543, KBTBD8, CASD1, TOMM20, CNST, BBX, DDAH1, PHAF1, ITPRIPL2,
LNPK, RAD1, EIF5B, SIPA1L2, BZW1, YES1, NOTCH1, FOSL2, RPRD2, GRIA2, SAMHD1, TUBE1, RTF1, PDCD4, MEX3B, MRPS35, RAB6A, GOLGA3, DYNC1LI2, IPO7, HIC2, TBR1, TBPL1, SNRPD1, GPR37,
EIF2AK2, RBM20, KDELR2, HEATR5B, CCDC102A, ANTXR1, MAPK8, POLH, TBP, ZEB1, JAK3, AMOTL1, BNIP2, TPST1, PHACTR3, NTM, HHIP, DNAJB14, PLEKHA2, PTPN12, DTL, RAB10, STAG2, IQCK, LIMD1,
CCDC43, RAP2B, ACTR2, CD109, PRDM13, TNFRSF21, C5orf22, ZBTB38, THAP12, SNX6, ZFYVE16, POLQ, KMT2A, CERS6, MIER1, RBM23, TCEAL9, GDAP2, B3GNT2, TTC33, RFT1, SLC60A2, FAM135A, BMI1, MPZL2,
TMEM135, ENTPD4, NUFIP2, DIPK2A, PAPSS2, PLPP3, CD44, WDR82, LRP12, NIPA1, NEK7, SMG1, CNOT2, SMAD7, BPNT2, SLFN5, FKTN, TRIO, ARL4D, U2SURP, SERPINE2, MSL2, PTP4A1, GCLM, PCGF5,
ATP13A3, FAM241A, XIAP, RELCH, CLK2, PLAG1, RORA, APPL1, GLI3, FBXL16, LMBRD2, PDGFC, VPS37B, SNX1, TNKS2, SRSF2, LEPROTL1, JMY, ZBTB18, ATP2B1, MECP2, STEAP2, LRRC58, FAM177A1, KIF14,
RAB3IP, DERL2, ZNF770, CD46, PXN, RAB11FIP2, GFPT1, CPSF2, DENND6A, BCL11A, DDX18, NOTCH2, UBE2I, TMEM65, RGMB, PIK3IP1, AMD1, AICDA, CHML, USP13, NHLRC2, TMTC2, SLC1A3, RPF2, SOWAHC,
AGGF1, CDK6, IGF2BP1, PCNX1, PPARGC1B, FAM171A1, AL358113.1, RPIA, OTUD6B, FBN2, GOLGA4, PDE1C, MTURN, SIK1, PATL1, WAPL, PRRG1, WASHC4, BRWD3, RHOBTB3, HRK, IPO5, SWAP70, NR1D2, ABHD18,
ZNF304, GET1, PCF11, TP53INP1, ZFP28, UQCRB, AHCTF1, PREPL, SLC6A6, ZNF621, LEF1, FBXL17, TRIP10, FIGNL1, ARL1, BMP2K, VHL, ABL1, IPMK, VAPB, IGF1, DR1, PPP1R3B, SYNCRIP, SECISBP2L,
ZNF850, CAV1, RICTOR, DPP8, TMEM260, CD69, ZNF24, RAB3B, CREBRF, TMX3, ZMYM2, ZYG11B, SDC2, FLRT2, EN2, INHBB, ANKRD50, GPM6B, ZDBF2, ARPP19, BBS10, ASPH, DIRAS2, EMCN, FNIP2,
HDAC4, TSLIG2, FNBP4, TAF12, SBNO1, ZFP91, CCPG1, URB1, GNA13, BOD1, BCAP29, KLF13, ATAD2, SPRED1, ZBTB6, CREB1, LIMCH1, GOLGA5, MTMR9, TOP1, TNFRSF11B, PTMA, CTBS, SEPTIN7, ZNRF3,
SEPTIN10, MTMR10, BCL2, PDP1, CMPK1, SMAD9, G3BP2, NAB1, PKP4, CLCN5, ATRNL1, CSGALNACT1, EIF2S3, ZNF529, OTUD4, RIMOC1, ZBTB11, NPY1R, PNRC2, DENND4B, SOCS1, CDC73, LPL, HDAC2, KCNA1,
MAP3K20, RETREG1, AK9, STRN3, SREK1IP1, TAGAP, ZDHHC7, MANEA, SRPK1, CBX5, HMX3, DTX3L, HACD2, MAP3K1, TBC1D22B, SESN3, MAPK9, POLR1F, SLC39A14, LRIF1, UXS1, UVRAG, ASXL2, UTP11, EYA3,
SELENOI, SEPTIN9, RAB18, DEPDC1, RIGI, SLC11A2, THAP5, OGT, KLHL15, SOCS5, SLC30A7, REV1, FOXN2, MYSM1, PARD6B, MSI1, MGAT4A, NUDCD1, TET2, PRPF39, SLBP, ALDH1A3, STARD13, SPATA18, PKD2,
SLC71A2, NCAPG2, SRGN, ASAP1, NR4A3, PHF2, LCOR, TBX15, ZC3H13, USF3, KIF21A, MAPK14, PPFIA2, NEMF, AZIN1, NECTIN3, TMEM38B, MAN1A1, RIF1, CNEP1R1, KIF20A, CARD8, ENAH, SPAG1, SH3BP4,
LDB3, CMIP, IL6R, CRLF3, CNOT12, PIK3R3, CTNNAL1, FAM222A, MOSMO, ZBTB26, VMP1, RLIM, RBL2, SSH1, PAWR, CDYL, ZNF451, GTF2A1, ATPAF1, UBE2E2, PDCL, PTPRG, ZNF805, PSMD12, MDN1,
CTBP2, ELAVL2, AMOT, KATNBL1, GPAM, FOXP1, SAMD4A, YAP1, WASF1, GPC4, CCDC50, FGF2, BLOC1S6, CDC14A, KRIT1, LRP6, OPN3, SOX4, FMNL2, CEP85L, RDH10, PNRC1, ATP8B2, EFCAB14, CBX3,
F2R, TOB2, CCDC71L, CDH8, REST, FAM53C, SATB1, TGOLN2, LIPA, STIMATE, DSG2, DIAPH2, NRARP, GAB1, BTF3L4, BAG4, DIP2C, PTGFRN, ERAP1, RNF38, RBFOX2, PRDM1, SEL1L3, ATAD1, HMGXB4,
RBM11, TMED4, B4GALT6, RC3H1, TMX1, DESI2, LRRFIP1, ACSL3, DPY19L4, CUL4B, NCKAP1, SMC3, TRAM1, DRAM2, IDH1, MAPKAP1, RBMS3, TMEM39A, PBX1, NAA16, APH1B, GPR137B, RPS6KA3, GULP1, ZNF280B,
CYLD, TBL1XR1, USP46, ARHGAP24, PMP22, KLF12, RAPGEF6, PRPF40A, TMEM106B, PRTG, TJP2, ACSL6, SNX9, BAZ2A, ANKRD1, AKIRIN1, TIMP3, YWHAZ, MAP2K4, AC087721.2, TTC14, ADGRL4, MBOAT2, KCTD12, AP001931.2,
HMMR, GDA, ZNF789, ODF2L, NFAT5, TRUB1, UBN2, PPP1R12B, FGF5, RBM5, DOCK4, NRP2, ATP10D, FHIP2A, LMTK2, ESPL1, TRMT11, VPS36, WWC3, PCBP1, ATXN7, GOLGA1, UHMK1, TRIM2, MTRR,
CD200R1, ADAM10, GABRA1, SNX13, NFE2L1, FRYL, SOX5, ITGB3, HNRNPA0, SERBP1, COL8A1, FAM20B, SMAD6, KBTBD6, CACUL1, SLC38A1, LAMP1, RHOBTB1, UTY, CHN2, RO60, KPNA1, USP34, UHRF2, PDK1,
FZD1, SHCBP1, RFX7, SLC30A6, CCDC47, MET, PRKACB, ZFPM2, BTG2, ZCCHC10, KCNJ2, NCOA1, AC069544.1, ZNF738, LMLN, BAZ1B, EDIL3, DAZAP2, ERLIN2, STAU2, OSBPL11, GAN, RASEF, ISG20L2, NEXMIF,
LPGAT1, NIP7, NTN4, F3, CALCRL, MAML1, H2AX, TBX18, LIMS1, TSN, WEE1, GPATCH2, E2F3, ACVR1, TIMCC, PBRM1, RAPGEF1, SNX27, UBE2Q2, ATP11B, OTULINL, BNIP3L, SNX16, NRBF2, SSR3,
ZNF776, ZNF254, CBR4, POFUT3, HDHD2, ARIH1, EFR3A, UBE2H, ELN, LMNB2, GNAQ, UBE2D2, ESRRG, ARID3A, EPS8, NAA50, RDX, ENOPH1, EIF2S1, TMEM41B, LSM14A, TRAF3, LUC7L2, ECT2, PRPSAP2,
ANKRD52, USP1, NCOA3, MAP3K7, TTBK2, ERBIN, ZC3H7A, ZNF264, TSPAN9, CD2AP, ARL5B, NFIB, ALG13, PPM1H, LIFR, KIAA0232

microRNA: hsa-miR-3163
